# PMC7061741 F5

Organism: Homo sapiens
Source: Enrichr library PFOCR Pathways 2023
Set type: genes read from a pathway figure of a published paper
Resource: https://pfocr.wikipathways.org/

Genes (17):
- AMOT (angiomotin)
- AREG (amphiregulin)
- EGFR (epidermal growth factor receptor)
- FGF1 (fibroblast growth factor 1)
- FGF2 (fibroblast growth factor 2)
- FGFR1 (fibroblast growth factor receptor 1)
- FGFR2 (fibroblast growth factor receptor 2)
- FGFR3 (fibroblast growth factor receptor 3)
- FGFR4 (fibroblast growth factor receptor 4)
- IK (IK cytokine)
- LATS1 (large tumor suppressor kinase 1)
- LATS2 (large tumor suppressor kinase 2)
- LPA (lipoprotein(a))
- MAK (male germ cell associated kinase)
- MST1 (macrophage stimulating 1)
- SAV1 (salvador family WW domain containing protein 1)
- TAFAZZIN (tafazzin, phospholipid-lysophospholipid transacylase)

Study: PMC7061741
